autosomal dominant Emery-Dreifuss muscular dystrophy 4
Drosophila melanogaster, Alliance of Genome Resources disease annotations

An Emery-Dreifuss muscular dystrophy that has material basis in an autosomal dominant mutation of the SYNE1 gene on chromosome 6q25.2.

Identifier: DOID:0070249
Synonyms: EDMD4; Emery-Dreifuss muscular dystrophy 4; Emery-Dreifuss muscular dystrophy 4 with variable features
Parent terms: is a autosomal dominant disease; is a Emery-Dreifuss muscular dystrophy
Evidence codes: IEA electronic annotation

Associated genes (1):
- Msp300 (Muscle-specific protein 300 kDa): implicated via orthology, IEA based on SYNE1 (Hsa), Syne1 (Mmu)
